Set: mut
Species: Homo sapiens
Database: Harmonizome dataset GeneRIF Biological Term Annotations
Description: methylmalonyl CoA mutase. This gene encodes the mitochondrial enzyme methylmalonyl Coenzyme A mutase. In humans, the product of this gene is a vitamin B12-dependent enzyme which catalyzes the isomerization of methylmalonyl-CoA to succinyl-CoA, while in other species this enzyme may have different functions. Mutations in this gene may lead to various types of methylmalonic aciduria. [provided by RefSeq, Jul 2008] (NCBI Entrez Gene Database, 4594)
Set type: biological term
Association: gene-biological term associations from literature-supported statements describing functions of genes
Measurement: association by literature curation

Genes (15):
FBXW7 NOTCH1 MGMT NOX4 MMUT CPS1 SOD1 VIM MLH1 EGFR MMAA KRAS DPEP1 TP53 MMAB
